Transcription factor: ZNF781 (zinc finger protein 781 (pseudogene))
Species: Homo sapiens
Database: TransmiR v3, ChIP-seq

Level 1: binding at a predicted promoter (23):
- hsa-mir-12136
- hsa-mir-1227
- hsa-mir-1291
- hsa-mir-1294
- hsa-mir-3127
- hsa-mir-3145
- hsa-mir-3646
- hsa-mir-3660
- hsa-mir-3928
- hsa-mir-4488
- hsa-mir-4520-2
- hsa-mir-4722
- hsa-mir-4793
- hsa-mir-486-1
- hsa-mir-5687
- hsa-mir-626
- hsa-mir-6741
- hsa-mir-6752
- hsa-mir-6789
- hsa-mir-6796
- hsa-mir-6851
- hsa-mir-7-3
- hsa-mir-7161

Level 2: binding at a promoter supported by high-throughput data (17):
hsa-mir-2909, hsa-mir-320a, hsa-mir-3651, hsa-mir-4470, hsa-mir-4485, hsa-mir-4503, hsa-mir-4707, hsa-mir-4727, hsa-mir-499a, hsa-mir-5000, hsa-mir-5001, hsa-mir-636, hsa-mir-6516, hsa-mir-6766, hsa-mir-6862-1, hsa-mir-6866, hsa-mir-762
